# CD16 monocyte, Bone marrow

Organism: Homo sapiens
Source: CellMarker 2.0
Tissue: Bone marrow
Condition: normal

Marker genes (2):
- FCN1 (ficolin 1): experiment (PMID 34349096)
- FCGR3A (Fc gamma receptor IIIa): experiment (PMID 34349096)

Papers: Dysregulated hematopoiesis in bone marrow marks severe COVID-59. Cell discovery 2021 (PMID 34349096)
